Organism: Homo sapiens
Source: Probes & Drugs

Targets (4):
- FTL (ferritin light chain): biochemical pActivity 4.4
- IMPA1 (inositol monophosphatase 1): biochemical pActivity 5.3
- LMNA (lamin A/C): biochemical pActivity 5.15
- MMP13 (matrix metallopeptidase 13): biochemical pActivity 5.37

Compound: ML032
